Hemi-Babim
Homo sapiens, Probes & Drugs

Targets (6):
- F10 (coagulation factor X): biochemical pActivity 7.28
- PRSS1 (serine protease 1): biochemical pActivity 7.63
- TPSB2 (tryptase beta 2): biochemical pActivity 6.02
- F2 (coagulation factor II, thrombin): inhibitor; biochemical pActivity 6.58
- MASP2 (MBL associated serine protease 2): biochemical pActivity 5.2
- F7 (coagulation factor VII): biochemical pActivity 5.86
